# potassium ion binding

Organism: Canis lupus familiaris
Source: Gene Ontology annotations
Aspect: molecular function
Evidence codes: IEA electronic annotation; ISS sequence or structural similarity

Binding to a potassium ion (K+).

Genes annotated directly (1):
- ATP4A (ATPase H+/K+ transporting subunit alpha): enables, ISS

Genes annotated directly: enables, IEA (7):
A0A8I3ML02 ACAT1 ADPRH DRG1 KCNA4 PKLR PKM

Identifier: GO:0030955
Synonyms: K ion binding
Parent terms: is a alkali metal ion binding
